Organism: Homo sapiens
Source: Enrichr library BioPlex 2017
Set type: proteins that physically interact with the named protein or belong to its complex
Resource: http://bioplex.hms.harvard.edu/

Genes (10):
CREB3L1, CUL1, FBXO45, FBXW2, FLJ22184, MYCBP2, RAE1, SNX8, TP53, TRAF2

Gene list: FBXW7
